selective immunoglobulin deficiency disease
Homo sapiens, Harmonizome dataset DISEASES Text-mining Gene-Disease Association Evidence Scores

Set type: disease
Association: gene-disease associations from automated text-mining of biomedical literature
Measurement: association by text-mining

Genes (32):
SH2D1A, LY9, CD84, CD79A, MAGT1, STXBP2, AHRR, CORO1A, SERPINA4, RAET1E, STX11, IKBKG, LYST, UNC13D, CR2, RAB27A, BTK, CD8B, RFXANK, IL21, XIAP, CFP, CD27, RAG2, CD40LG,
MAG, IL2, CD4, GLS2, TLR7, CD276, CR1
